# phospholipase C/protein kinase C signal transduction

Organism: Dictyostelium discoideum
Source: Gene Ontology annotations
Aspect: biological process
Evidence codes: IDA direct assay

An intracellular signaling cassette that starts with activation of phospholipase C (PLC) activity and ends with the activation of protein kinase C (PKC). PLC produces inositol 1,4,5-trisphosphate (IP3) and diacylglycerol (DAG). IP3 regulates the opening of calcium channels in intracellular calcium store, leading to the release of calcium into the cytosol. Calcium and DAG activate protein kinase C (PKC), which in turn activates downstream effectors. This cassette is often part of the phospholipase C-activating G protein-coupled receptor signaling pathway.

Genes annotated directly (1):
- dgkA (diacylglycerol kinase): involved in, IDA PMID:16854454

Identifier: GO:0141212
Synonyms: PLC/PKC signaling; PLC/PKC/PKD signaling
Parent terms: is a intracellular signaling cassette
